Organism: Homo sapiens
Source: Harmonizome dataset GO Biological Process Annotations 2023
Set type: biological process
Association: gene-biological process associations from curated gene annotations
Measurement: association by literature curation

Genes (105):
- RHOB (ras homolog family member B)
- ANGPT4 (angiopoietin 4)
- ITGAX (integrin subunit alpha X)
- IL1A (interleukin 1 alpha)
- PLCG1 (phospholipase C gamma 1)
- GRN (granulin precursor)
- SPHK1 (sphingosine kinase 1)
- EPHA1 (EPH receptor A1)
- ISL1 (ISL LIM homeobox 1)
- APELA (apelin receptor early endogenous ligand)
- FGF18 (fibroblast growth factor 18)
- RAPGEF3 (Rap guanine nucleotide exchange factor 3)
- THBS1 (thrombospondin 1)
- PRKCB (protein kinase C beta)
- ZNF304 (zinc finger protein 304)
- APLNR (apelin receptor)
- GATA6 (GATA binding protein 6)
- CYP1B1 (cytochrome P450 family 1 subfamily B member 1)
- PSG1 (pregnancy specific beta-1-glycoprotein 1)
- FGF1 (fibroblast growth factor 1)
- AQP1 (aquaporin 1 (Colton blood group))
- CTSH (cathepsin H)
- SERPINE1 (serpin family E member 1)
- LRG1 (leucine rich alpha-2-glycoprotein 1)
- TWIST1 (twist family bHLH transcription factor 1)
- HIF1A (hypoxia inducible factor 1 subunit alpha)
- EMC10 (ER membrane protein complex subunit 10)
- RUNX1 (RUNX family transcription factor 1)
- PTGIS (prostaglandin I2 synthase)
- XBP1 (X-box binding protein 1)
- HSPB6 (heat shock protein family B (small) member 6)
- GATA4 (GATA binding protein 4)
- NODAL (nodal growth differentiation factor)
- STIM1 (stromal interaction molecule 1)
- SEMA5A (semaphorin 5A)
- AGO2 (argonaute RISC catalytic component 2)
- FGF2 (fibroblast growth factor 2)
- HYAL1 (hyaluronidase 1)
- JUP (junction plakoglobin)
- PRKD2 (protein kinase D2)
- PDCD6 (programmed cell death 6)
- PRKD1 (protein kinase D1)
- CHI3L1 (chitinase 3 like 1)
- PIK3CD (phosphatidylinositol-4,5-bisphosphate 3-kinase catalytic subunit delta)
- HIPK1 (homeodomain interacting protein kinase 1)
- HMOX1 (heme oxygenase 1)
- ITGB8 (integrin subunit beta 8)
- ANGPTL4 (angiopoietin like 4)
- RRAS (RAS related)
- SMOC2 (SPARC related modular calcium binding 2)
- HIPK2 (homeodomain interacting protein kinase 2)
- VEGFA (vascular endothelial growth factor A)
- ETS1 (ETS proto-oncogene 1, transcription factor)
- TNFSF12 (TNF superfamily member 12)
- CHRNA7 (cholinergic receptor nicotinic alpha 7 subunit)
- EMILIN2 (elastin microfibril interfacer 2)
- BRCA1 (BRCA1 DNA repair associated)
- RAMP2 (receptor activity modifying protein 2)
- MTDH (metadherin)
- ANXA3 (annexin A3)
- VEGFC (vascular endothelial growth factor C)
- NOS3 (nitric oxide synthase 3)
- SASH1 (SAM and SH3 domain containing 1)
- AGGF1 (angiogenic factor with G-patch and FHA domains 1)
- ADM2 (adrenomedullin 2)
- SFRP2 (secreted frizzled related protein 2)
- PGF (placental growth factor)
- VEGFD (vascular endothelial growth factor D)
- BTG1 (BTG anti-proliferation factor 1)
- EMP2 (epithelial membrane protein 2)
- ADAM12 (ADAM metallopeptidase domain 12)
- ZC3H12A (zinc finger CCCH-type containing 12A)
- IL1B (interleukin 1 beta)
- KDR (kinase insert domain receptor)
- PDPK1 (3-phosphoinositide dependent protein kinase 1)
- GDF2 (growth differentiation factor 2)
- HK2 (hexokinase 2)
- PIK3R6 (phosphoinositide-3-kinase regulatory subunit 6)
- CD40 (CD40 molecule)
- CCR3 (C-C motif chemokine receptor 3)
- PAK4 (p21 (RAC1) activated kinase 4)
- WNT5A (Wnt family member 5A)
- MYDGF (myeloid derived growth factor)
- GATA2 (GATA binding protein 2)
- ANGPTL3 (angiopoietin like 3)
- ECM1 (extracellular matrix protein 1)
- PRKCA (protein kinase C alpha)
- SIRT1 (sirtuin 1)
- RLN2 (relaxin 2)
- TEK (TEK receptor tyrosine kinase)
- FLT1 (fms related receptor tyrosine kinase 1)
- CDH5 (cadherin 5)
- HSPB1 (heat shock protein family B (small) member 1)
- TMIGD2 (transmembrane and immunoglobulin domain containing 2)
- CNTN1 (contactin 1)
- PDCL3 (phosducin like 3)
- EMILIN1 (elastin microfibril interfacer 1)
- CXCL8 (C-X-C motif chemokine ligand 8)
- CD34 (CD34 molecule)
- GAB1 (GRB2 associated binding protein 1)
- NINJ1 (ninjurin 1)
- VEGFB (vascular endothelial growth factor B)
- HMGA2 (high mobility group AT-hook 2)
- VASH2 (vasohibin 2)
- ITGB1 (integrin subunit beta 1)

Gene list: positive regulation of vasculature development
Link: http://amigo.geneontology.org/amigo/term/GO_1904018
